Organism: Homo sapiens
Source: UniBind robust binding sites (part 9 of 12)
Method: ChIP-seq peaks with a well-placed motif match, within 1000 bases of a transcription start site; from most of the collection's experiments

Genes with a site, most supported first, continued:
LOC124902752, ENSG00000255093, BTG4, MIR34C, MIR34B, LINC02762, RNU7-187P, DRD2, LOC390251, ENSG00000256167, ENSG00000289230, NNMT, LOC100132172, ENSG00000256717, ENSG00000279771, APOA5, AP006216.3, APOA4, APOC3, TAGLN, ENSG00000280143, LOC105369515, DSCAML1, FXYD2, FXYD6-AS1,
RN7SL828P, ENSG00000254992, IFT46, PHLDB1, MIR6716, RN7SL688P, ABCG4, NLRX1, NHERF4, CBL, LOC124900316, RNF26, ENSG00000245385, C1QTNF5, ENSG00000254590, LOC124902771, ENSG00000288047, AP001360.3, AP001360.1, LOC105369527, POU2F3, OR8Q1P, SPA17, SIAE, ENSG00000255045,
VSIG2, ESAM, ROBO4, AP001007.2, ENSG00000260209, AP000842.1, KIRREL3, LOC101929473, ENSG00000254591, LINC02098, BARX2, ENSG00000255535, ST14, ADAMTS8, ADAMTS15, OPCML, ENSG00000279711, AP000911.1, ACAD8, THYN1, B3GAT1, B3GAT1-DT, AP004550.1, AP001999.3, AP001999.2,
LINC02706, ENSG00000255327, IQSEC3, IQSEC3-AS3, AC026369.2, ENSG00000256540, AC007406.1, SLC6A12, SLC6A13, RNU7-103P, AC006205.1, ENSG00000275811, ENSG00000249028, LINC00942, ENSG00000287698, CACNA2D4, LRTM2, AC005342.2, LINC00940, ENSG00000256837, AC005293.1, AC005414.1, ENSG00000246627, AC005841.1, NRIP2,
ENSG00000234589, ENSG00000236908, ENSG00000257048, ENSG00000243507, ENSG00000118976, ENSG00000242444, CCND2, ENSG00000285901, RPS15P7, FGF23, FGF6, ENSG00000256748, KCNA6-AS1, AC006063.3, KCNA5, AC005906.3, LINC02443, ANO2, TNFRSF1A, CD27, ENSG00000256913, RNU6-781P, LAG3, CD4, U47924.3,
SCARNA12, RPL37P20, ENSG00000257078, C1R, RBP5, AC018653.3, LOC100419928, CLEC4C, SLC2A14, ENSG00000290484, C3AR1, ENSG00000256171, ZNF705A, ENSG00000284687, ENSG00000288954, AC092746.1, ENSG00000249790, ENSG00000256661, GOT2P3, CLEC12A-AS1, ENSG00000255734, ENSG00000255958, EIF2S3B, SLC25A39P2, SMIM10L1,
AC134349.1, ENSG00000255790, LINC01252, RNU7-60P, BCL2L14, AC007619.1, RPL13AP20, EMP1, AC007527.2, GRIN2B, HMGN1P23, AC092112.1, ENSG00000214772, H4C16, WBP11, C12orf60, MGP, ARHGDIB, RPS2P42, LOC124902888, ENSG00000256844, RN7SL67P, ENSG00000255909, ENSG00000256879, ENSG00000256663,
SPX, ABCC9, ENSG00000255627, LINC00477, ENSG00000256852, BRI3P2, LINC02909, DNAI7, ETFRF1, RNU4-67P, ENSG00000255725, AC019209.1, ENSG00000288532, AC023051.1, ENSG00000256640, AC087257.1, ENSG00000256557, AC009318.4, FAR2-AS1, ENSG00000276431, AC023511.1, AC078776.1, ENSG00000226472, ENSG00000290531, ENSG00000270766,
RPL13AP22, ANKRD49P2, ENSG00000256465, RPLP2P4, AC026356.2, ASS1P14, RNA5SP357, DUX4L27, LINC02963, ENSG00000258278, ENSG00000274293, AC079460.2, RNA5SP358, ENSG00000257292, ALG10B, LINC02406, LOC105369736, CNTN1, ENSG00000257674, RNU6-249P, ENSG00000240759, LOC400026, LOC100294713, AC025253.2, DBX2,
ENSG00000257319, ENSG00000257657, ENSG00000258352, AC004466.1, AC004466.3, ENSG00000257985, AC004801.5, ATP6V1FP2, ENSG00000269514, H1-7, AC089987.2, ENSG00000197376, ENSG00000271547, RND1, RNU6-600P, RPL32P27, PRKAG1, TROAP, AC131157.1, LINC02395, LINC02396, AQP5-AS1, ENSG00000271490, TMPRSS12, TMT1A,
ENSG00000289695, HIGD1C, CSRNP2, RNU6-199P, BIN2, CELA1, SLC4A8-AS1, AC068987.3, FIGNL2, LOC102724178, AC025259.1, OR7E47P, ENSG00000257137, LINC00592, ENSG00000257649, KRT7, KRT87P, ENSG00000284883, ENSG00000285102, KRT86, KRT83, KRT89P, KRT85, ENSG00000258253, KRT82,
AC055736.1, KRT75, KRT6B, KRT6A, KRT5, KRT71, KRT74, KRT73-AS1, KRT73, ENSG00000258120, KRT1, AC055716.3, ENSG00000258036, ENSG00000257125, ENSG00000258071, KRT76, KRT3, KRT4, KRT79, KRT78, MIR6757, SOAT2, LOC122455340, AMHR2, ENSG00000273658,
PCBP2-OT1, NPFF, ENSG00000275589, MIR196A2, HOXC-AS2, FLJ12825, AC023794.5, SMUG1, MIR148B, LACRT, DCD, OR10P1, PSMB3P1, TMT1B, ENSG00000257384, ENSG00000257390, MMP19, ENSG00000257569, AC025162.2, DGKA, CDK2, AC025162.1, RAB5B, ENSG00000257411, SLC39A5,
ENSG00000259099, AC024884.2, ENSG00000274569, MIP, ENSG00000257576, RNU6-343P, RN7SL809P, ENSG00000285625, ENSG00000273536, RDH16, LOC390332, ACKR5, TAC3, MYO1A, NXPH4, INHBC, LOC124902947, ENSG00000287908, ENSG00000224713, SLC26A10P, ENSG00000242990, AC025165.4, AVIL, MIR26A2, LINC03235,
LOC101927608, ENSG00000257668, AC046129.1, TAFA2, MON2, ENSG00000250517, LOC100506911, RASSF3-AS1, AC078962.1, WIF1, HMGA2-AS1, ENSG00000256420, NTAN1P3, SAXO6, ENSG00000256917, ENSG00000234925, ENSG00000241825, KRT8P39, ENSG00000257818, LYZ, FRS2, LRRC10, ENSG00000279530, PTPRB, ENSG00000257302,
AC011601.1, ENSG00000257802, LOC100128674, ENSG00000188646, AC073525.1, KCNC2, ENSG00000257823, LNCOG, YWHAQP7, ENSG00000257199, ENSG00000238842, MYF6, MYF5, ENSG00000258375, AC090679.2, AC090679.3, LOC101059974, ENSG00000289384, ENSG00000257820, CENPCP1, AC009522.1, ENSG00000258290, CCER1, LUM, LINC02823,
ENSG00000274647, AC126175.2, ENSG00000289605, ENSG00000258125, LINC02391, ENSG00000257345, ENSG00000257512, CRADD, AC012464.2, ENSG00000257360, AC073655.3, MIR5700, MIR7844, RN7SL88P, AC007656.2, AC008055.2, GARIN6, RN7SL176P, MIR1827, SLC17A8, ENSG00000258033, SLC5A8, AC010205.1, SYCP3, ENSG00000258230,
ENSG00000257415, ENSG00000257681, ENSG00000199415, AC089983.2, EID3, ENSG00000289557, RFX4, ENSG00000257119, AC007540.1, ENSG00000289344, ASCL4, AC126177.3, CMKLR1, DAO, USP30, MYO1H, AC007570.1, KCTD10, RNU4-32P, RN7SKP250, FAM222A-AS1, MIR4497, ENSG00000279360, ENSG00000286220, ENSG00000290863,
HVCN1, ENSG00000241286, ENSG00000257539, ENSG00000229186, MIR6861, RPH3A, AC004551.1, MIR7106, SLC8B1, SDSL, ENSG00000257231, TBX5, LOC105369998, TBX3-AS1, ENSG00000287982, AC012157.2, AC079384.2, AC079384.1, ENSG00000258018, ENSG00000257883, AC026368.1, NOS1, AC084291.1, KSR2, TAOK3,
LOC105370024, ENSG00000213144, ENSG00000256311, TMEM233, RPL35AP30, ENSG00000255575, MIR4498, AC004263.2, AC004263.1, ENSG00000123009, RNU4-2, RNU4-1, SIRT4, AC003982.1, ENSG00000241030, COQ5, ENSG00000213137, HNF1A, ENSG00000256963, LOC124900320, ENSG00000223538, RNU6-1004P, MORN3, TIALD, AC069503.3,
RNU7-170P, ENSG00000289831, HCAR1, ENSG00000280138, KMT5A, AC145423.3, SNORA9B, AC117503.1, ENSG00000250091, AC068790.9, MIR6880, ENSG00000255965, LOC105370047, ENSG00000279121, ENSG00000280097, ENSG00000278973, ENSG00000280444, LOC124903045, AC073593.2, TMEM132B, ENSG00000279462, ENSG00000280125, ENSG00000256125, ENSG00000255900, AC006065.3,
LINC02824, AC006065.4, LINC00943, AC068787.4, LINC02368, ENSG00000279180, ENSG00000256630, ENSG00000279500, TMEM132D-AS1, AC130404.1, AC055717.1, TMEM132D, AC055717.2, RPS20P30, PIWIL1, ENSG00000279478, ENSG00000279146, ENSG00000256343, ENSG00000279650, ENSG00000279976, ENSG00000280200, ENSG00000279993, LINC01257, ENSG00000280217, ENSG00000279746,
AC092850.2, AC140118.2, AC073578.5, ENSG00000279388, ENSG00000255704, AC117500.6, RNA5SP377, ENSG00000256424, ENSG00000255933, RNA5SP378, AC131009.2, ULK1, AC131009.3, SNORA49, AC137590.1, ENSG00000279640, ENSG00000256804, AC138466.1, LINC02361, ENSG00000279480, GALNT9, ENSG00000256943, ENSG00000278872, AC148477.4, ENSG00000255916,
ENSG00000279113, AC148477.10, ENSG00000279700, AC131212.1, LRCOL1, P2RX2, RPS11P5, RNU6-327P, ENSG00000278949, ENSG00000279817, ZNF268, ENSG00000255919, ANHX, FAM230C, ENSG00000284679, ENSG00000280208, ENSG00000279730, ENSG00000290438, ENSG00000233905, ENSG00000228797, ENSG00000242756, ENSG00000235500, AL355516.1, ENSG00000291256, RNA5SP24,
LOC107984132, ENSG00000234894, TUBA3C, TUBA3C-DT, ENSG00000121388, ENSG00000236834, ANKRD26P3, ENSG00000231184, ENSG00000215572, TPTE2, ENSG00000238132, ZMYM5, GJB6, ENSG00000233851, ENSG00000225585, ENSG00000235438, LINC00539, ENSG00000289814, ENSG00000230022, LINC00540, ENSG00000225777, LOC105370109, ENSG00000234685, ENSG00000262619, ENSG00000289217,
ENSG00000233440, SACS-AS1, ENSG00000289332, ENSG00000290660, LOC105370115, ENSG00000277040, ENSG00000234627, LOC105370295, ATP12A, RPL26P34, ENSG00000231417, AL391560.2, RNF17, ENSG00000225105, ELOBP1, SHISA2, ENSG00000271559, ENSG00000227882, AL353789.1, GSX1, ENSG00000235115, POM121L13P, ENSG00000277227, ENSG00000223460, ENSG00000270680,
ENSG00000122043, LINC00365, ENSG00000232117, ENSG00000279499, ENSG00000215049, ENSG00000232489, MEDAG, TEX26, TEX26-AS1, ANKRD26P4, ENSG00000278305, LOC105370152, ENSG00000229715, LOC124903256, ENSG00000270008, ENSG00000227604, AL627232.1, GAMTP2, SOHLH2, ENSG00000232378, ENSG00000228036, ENSG00000236354, LOC124903255, AZU1P1, ENSG00000230710,
ENSG00000211491, ENSG00000229473, ENSG00000231404, RNU6-57P, ENSG00000214222, OR7E155P, LOC105370174, CHCHD2P11, TNFSF11, DNAJC15, RPL36P19, ENSG00000230731, ENSG00000289852, LOC105370185, ENSG00000237876, ZC3H13, CPB2-AS1, AL139801.1, LINC01198, RN7SL700P, ITM2B, PPP1R26P1, LPAR6, PHF11, CTAGE10P,
RNY4P30, C13orf42, ENSG00000289894, SERPINE3, MIR5693, CTAGE3P, ENSG00000285323, CKAP2, CKAP2-DT, MIR759, PCDH8, ENSG00000225510, RNA5SP30, AL159156.1, ENSG00000230142, LINC01074, LINC00355, ENSG00000214266, BCRP9, ENSG00000232380, LINC00393, ENSG00000289644, LINC00347, ENSG00000223458, ACOD1,
SPTLC1P5, LOC100129307, EDNRB, OBI1-AS1, AL139002.1, ENSG00000225427, AL136442.1, AL158064.1, ENSG00000231222, SLITRK1, VENTXP2, ENSG00000285699, LINC00373, KRT18P27, MIR622, MIR20A, MIR18A, MIR19A, MIR19B1, GPC5, HNRNPA1P29, ENSG00000224394, LINC00391, SOX21, SOX21-AS1,
ENSG00000289887, RNY4P27, CLDN10-AS1, ENSG00000234267, AL353581.1, AL359502.1, AL359502.2, RN7SKP8, MIR3170, FARP1-AS1, SLC15A1, ENSG00000218502, MIR623, CCR12P, ENSG00000290577, MIR4306, AL137139.2, LOC107984574, AL136526.1, AL356966.1, ENSG00000229975, AL137246.1, AL137246.2, ENSG00000286929, RNA5SP38,
AL138689.2, AL163534.1, ENSG00000223617, AL355810.1, LINC03082, MIR8073, COL4A2-AS2, COL4A2-AS1, AL442128.2, PARP1P1, ENSG00000233644, TEX29, ENSG00000215881, LINC00354, LOC124900341, SOX1-OT, SOX1, LINC01044, AL356752.1, AL356740.1, AL356740.2, AL356740.3, F7, F10-AS1, KARS1P2,
LDHBP1, ENSG00000233613, AL442125.2, ATP4B, GRK1, LINC00552, TMEM255B, BX072579.1, LINC00454, BX072579.2, ENSG00000260910, C13orf46, ENSG00000215398, ENSG00000290354, ENSG00000257558, MED15P6, LOC100422528, SSBP3P5, ENSG00000257884, AL512310.9, OR11H4, KLHL33, MIR6717, OR5AU1, SALL2,
TRAV3, TRAV8-4, LOC100419912, TRAV27, TRAJ38, TRAJ37, TRAJ8, LOC100421646, MMP14, REM2, PSMB11, CEBPE, SLC22A17, IL25, CMTM5, MIR208A, ENSG00000289973, AL132855.1, MIR208B, MYH7, NGDN, ENSG00000157306, ENSG00000273618, BRD7P1, ENSG00000258887,
CPNE6, ENSG00000259522, TINF2, ENSG00000289979, LTB4R2, CIDEB, LTB4R, CBLN3, STXBP6, RPS27AP4, BNIP3P1, AL133372.2, G2E3-AS1, COCH, RNU6-541P, GPR33, ENSG00000240463, RPL23AP8, MRPL57P8, RPLP0P3, ENSG00000259022, KRT18P6, AL133304.3, SFTA3, ENSG00000243730,
NKX2-8, PAX9, LOC105370455, ENSG00000289903, SSTR1, CLEC14A, LOC112268136, ENSG00000258680, ENSG00000270713, ENSG00000241984, GLRX5P3, DOCK11P1, ENSG00000258509, AL049870.3, FKBP3, FANCM, RPL10L, ENSG00000258401, ENSG00000259155, ENSG00000243038, ENSG00000289531, ENSG00000258491, LOC105370489, AL358334.4, ENSG00000258535,
OR7E106P, ENSG00000259157, NID2, PTGDR, ENSG00000258802, LOC124903317, ENSG00000258469, TBPL2, RPL13AP3, OTX2, LOC440180, ENSG00000258592, AL355834.2, SLC35F4, ARMH4, TOMM20L, ENSG00000258658, ENSG00000258650, LINC01500, ENSG00000258734, ENSG00000258556, SIX6, MNAT1, ENSG00000258485, CDC50B,
ENSG00000258956, AL390816.1, GCATP1, ENSG00000270912, AL122035.2, ENSG00000259010, MIR7855, AL139022.2, LOC100420096, ENSG00000259078, AL359232.1, GARIN2, LOC100419668, ENSG00000258759, AL121820.2, ENSG00000258623, AL133313.1, ENSG00000258967, PLEKHD1, AL157996.2, COX16, TTC9, TTC9-DT, ENSG00000259115, AC004817.3,
AC004817.2, RGS6, MIR7843, AC004828.2, ENSG00000176043, PAPLN, ENSG00000258376, ENSG00000252839, ENSG00000258408, ENSG00000258524, AC005519.1, ABCD4, VRTN, ENSG00000177776, SYNDIG1L, ENSG00000258425, AC013451.2, PROX2, ENSG00000258740, ENSG00000119660, ENSG00000289844, ENSG00000259319, BATF, FLVCR2-AS1, ENSG00000258402,
AF111169.1, AF111169.3, ENSG00000288762, LINC02289, ZDHHC22, MIR1260A, ENSG00000258668, ENSG00000258917, RPS26P48, NRXN3-AS2, CEP128, ENSG00000284959, AL136040.2, ENSG00000205579, ENSG00000258675, SEL1L, ENSG00000258743, AL049775.2, LINC01148, AL359237.1, ENSG00000258538, ENSG00000258983, ENSG00000283627, ENSG00000258990, CAP2P1,
ENSG00000258380, ENSG00000259050, ENSG00000230997, EFCAB11, ENSG00000259053, PSMC1, AL135818.2, ENSG00000258446, ENSG00000278342, ENSG00000279286, FBLN5, AL133240.1, RNU6-366P, AL133240.2, SLC24A4, LINC02287, ITPK1-AS1, ENSG00000258595, RPL18AP1, AL122023.1, MIR4506, ASB2, CCDC197, OTUB2, IFI27,
IFI27L2, SERPINA10, SERPINA6, ENSG00000289541, SERPINA12, AL132990.1, SERPINA5, ENSG00000258805, SERPINA13P, AL121612.1, LINC02279, ENSG00000258615, ENSG00000287111, AL133467.2, TCL1B, TCL1A, BDKRB2, ENSG00000258691, ENSG00000258788, RPL23AP10, AL137786.3, AL049833.2, LINC02304, LINC02325, LINC01550,
LOC105370654, AL162151.3, ENSG00000235785, AL132819.1, AL110504.1, RPS2P3, AL133368.2, ENSG00000258560, ENSG00000258666, AL157871.2, LINC00523, MIR2392, MIR770, AL117190.2, MIR493, MIR337, MIR665, MIR127, MIR136, ENSG00000258399, MIR432, MIR370, SNORD114-29, LOC124903422, MIR379,
MIR494, MIR1193, MIR543, MIR495, MIR654, MIR376C, MIR376B, MIR376A2, MIR376A1, MIR1185-1, MIR1185-2, ENSG00000223403, MIR381, MIR487B, MIR539, MIR889, MIR487A, MIR323B, MIR485, MIR668, MIR541, MIR410, MIR656, LINC02285, LOC124903386,
AL355836.3, ENSG00000259023, AL049836.2, DIO3OS, ENSG00000259161, AL118558.4, ENSG00000258959, RN7SL472P, RN7SL546P, AL132801.1, AMN, ENSG00000259515, RPL13P6, LBHD2, EXOC3L4, ENSG00000288610, GCSHP2, LINC00605, ENSG00000270705, AL161669.3, RAP2CP1, RPL17P4, RNU7-160P, RNU4-68P, ENSG00000246451,
AL049840.4, AL049840.3, AL049840.5, LOC124900347, TDRD9, ENSG00000213159, C14orf180, BX927359.1, LINC02280, RPS26P49, PLD4, AL512356.4, MIR6765, JAG2, NUDT14, ENSG00000257622, AL928654.2, IGHA2, IGHG4, MIR8071-2, ENSG00000253364, ENSG00000253755, IGHA1, IGHEP1, IGHG1,
IGHG3, IGHD, IGHJ6, IGHJ3P, IGHJ5, IGHJ1, IGHJ1P, IGHD7-27, ENSG00000289536, IGHD5-24, IGHD2-21, IGHD5-18, IGHD4-17, AC246787.2, IGHD3-16, IGHD5-12, IGHD4-11, IGHD3-10, IGHD3-9, IGHD6-6, IGHD1-7, IGHD3-3, IGHD4-4, FAM30A, IGHD1-1,
IGHV6-1, ADAM6, RPS8P1, IGHV1-2, IGHV1-3, IGHVIII-5-1, IGHVIII-16-1, ENSG00000238275, ENSG00000276210, IGHV7-27, IGHV4-28, IGHVII-30-1, IGHV4-39, ENSG00000228966, IGHVII-43-1, IGHV1-46, IGHVIII-47-1, IGHV3-48, IGHV3-49, IGHVII-49-1, IGHV8-51-1, IGHV3-52, IGHVII-51-2, IGHV4-55, IGHV3-57,
ENSG00000199480, IGHVII-60-1, IGHVII-62-1, IGHV3-65, IGHVIII-67-4, IGHV3-71, IGHV3-73, IGHV3-74, IGHVIII-76-1, IGHV5-78, MIR5195, IGHVIII-82, ENSG00000258463, ENSG00000259337, LOC646071, BCAR1P1, ENSG00000278935, BMS1P15, ENSG00000258628, CHEK2P2, AC026495.2, AC026495.1, HERC2P3, AC023310.4, MIR1268A,
ENSG00000259098, ENSG00000276141, ENSG00000290399, ENSG00000277867, ENSG00000283273, LOC283683, ENSG00000259425, ENSG00000291163, ENSG00000274099, LOC102723564, MIR4508, NDN, ENSG00000259905, SNORD116-2, SNORD116-3, SNORD116-4, SNORD116-5, SNORD116-7, SNORD116-8, SNORD116-24, ENSG00000270814, SNORD115-1, SNORD115-2, SNORD115-3, SNORD115-4,
SNORD115-5, SNORD115-6, SNORD115-7, SNORD115-8, SNORD115-9, SNORD115-10, SNORD115-11, SNORD115-12, SNORD115-13, SNORD115-15, SNORD115-16, SNORD115-18, SNORD115-19, SNORD115-20, SNORD115-21, SNORD115-22, SNORD115-24, SNORD115-26, SNORD115-27, SNORD115-28, SNORD115-29, SNORD115-30, SNORD115-32, SNORD115-33, SNORD115-34,
SNORD115-35, SNORD115-37, SNORD115-38, SNORD115-39, SNORD115-40, SNORD115-41, SNORD115-42, SNORD115-44, ATP10A-DT, LINC02346, AC100836.1, ENSG00000286884, ENSG00000287280, LOC100420466, AC104002.3, AC090696.1, RN7SL719P, ENSG00000248334, GOLGA8M, ENSG00000256951, ENSG00000291058, ENSG00000271616, GOLGA6L7, ENTREP2, LCIIAR,
ENSG00000260174, AC111152.2, CHRFAM7A, ENSG00000103832, ENSG00000260382, LOC400347, LOC124900367, ACTG1P15, ENSG00000252425, ACTC1, ENSG00000280396, ENSG00000259397, ANP32AP1, NUTF2P6, ENSG00000259217, CSNK1A1P1, ENSG00000259280, RPS15P8, ENSG00000259434, LINC02345, ENSG00000175779, LOC105370777, ENSG00000259269, ENSG00000278621, ENSG00000259580,
BMF, AC020658.4, PAK6-AS1, ENSG00000279409, AC020658.2, CCDC9B, AC013356.4, AC013356.2, AC091045.1, CHAC1, CYCSP2, LTK, AC073657.1, MAPKBP1, PLA2G4B, SPTBN5, AC039056.2, PLA2G4E, PLA2G4F, VPS39, ENSG00000261002, ENSG00000260282, AC090510.2, UBR1, AC009852.1,
CATSPER2, ENSG00000224677, MIR1282, ENSG00000262560, HYPK, ENSG00000185607, TRIM69, AC122108.1, TERB2, RNU6-1332P, DUOXA2, DUOX2, DUOX1, AC051619.4, SLC28A2, ENSG00000259433, RNU6-953P, ENSG00000259354, SQOR, SLC12A1, CTXN2, ENSG00000259235, ENSG00000286947, AC022467.1, ENSG00000259500,
AC022087.1, MIR4712, AHCYP7, RPL32P30, TIPE3, AC090970.1, AC023906.2, ENSG00000259712, MYO5C, RPSAP55, WDR72, ENSG00000280362, ENSG00000260036, ENSG00000261072, LINC01413, GCOM1, MYZAP, AC084781.2, LIPC-AS1, ENSG00000259353, ENSG00000259738, LDHAL6B, AC092755.1, ENSG00000259657, FOXB1,
ENSG00000289162, AC009560.1, ENSG00000259564, C2CD4B, LOC107984784, ENSG00000291297, ENSG00000166104, MIR6085, MIR190A, ENSG00000259370, LOC100287243, FBXL22, ENSG00000275785, ENSG00000248415, MIR1272, AC103691.2, SLC51B, KBTBD13, ENSG00000279268, ENSG00000259346, MIR4311, SNORD16, SNORD18A, LCTL, AC013564.1,
LETM1P1, AC110048.2, ENSG00000261702, CALML4, ITGA11, LOC105370873, ENSG00000271232, AC087639.2, SPESP1, SPESP1-NOX5, AC026992.1, ENSG00000259191, U3, ENSG00000259215, MIR629, AC026583.1, ENSG00000259452, ENSG00000235420, LARP6, ENSG00000259781, NR2E3, ENSG00000271072, LOC646665, LOC100420930, AC100827.4,
RN7SL853P, AC103874.1, ENSG00000259650, HCN4, REC114, ENSG00000260469, TBC1D21, ENSG00000260624, ENSG00000287543, DNM1P33, ISLR2-AS1, ISLR, CCDC33, ENSG00000280309, AC023300.1, CYP11A1, ENSG00000261821, ENSG00000277718, MIR6881, ENSG00000286696, ENSG00000260103, LOC124900366, AC012435.3, ARID3B, EDC3,
CYP1A1, LMAN1L, RPL36AP45, TRCG1P, MIR631, ENSG00000261714, PTPN9, AC105020.5, ENSG00000260892, ENSG00000260815, AC019294.3, MIR4313, RN7SL319P, DNM1P49, NRG4, TMEM266-AS1, ENSG00000259581, AC027243.2, RN7SL278P, ENSG00000259565, PSTPIP1, LOC101929457, LOC105370906, LINGO1-AS1, LINGO1-AS2,
ENSG00000280359, LINGO1-AS3, CSPG4P13, AC104758.4, ENSG00000291296, RN7SL214P, ENSG00000260776, ENSG00000290665, AC104758.5, AC104758.2, ACSBG1, DNAJA4, DNAJA4-DT, ENSG00000259413, ENSG00000259555, RPL18P11, ENSG00000290426, MIR184, ANKRD34C, ANKRD34C-AS1, ENSG00000259493, ENSG00000259229, CTXND1, LINC00927, ENSG00000258010,
ENSG00000270919, MIR5572, MIR549A, ENSG00000259546, ENSG00000259461, AC103858.1, ENSG00000286488, AC103858.2, AC023034.1, AC026956.2, ADAMTS7P1, ENSG00000290944, ENSG00000278603, ENSG00000259637, ENSG00000259707, ENSG00000228141, ENSG00000259315, ENSG00000279758, ENSG00000259308, RNU6-1339P, RN7SL417P, ENSG00000259570, ENSG00000235370, ENSG00000230373, ENSG00000291260,
AC048382.6, ENSG00000176700, ENSG00000254779, LOC105370947, SEC11A, SLC28A1, ENSG00000286505, LOC440300, ENSG00000259317, ENSG00000259630, AC087286.4, AC021739.5, ENSG00000259416, MIR548AP, AGBL1, ENSG00000261077, NTRK3-AS1, ENSG00000279945, LINC01586, ACAN, HAPLN3, RLBP1, MIR6766, ANPEP, AP3S2,
ZNF710-AS1, ENSG00000225193, ENSG00000228998, ENSG00000214433, GABARAPL3, IQGAP1, AC021422.1, AC124248.2, RN7SL363P, FES, PRC1-AS1, ENSG00000275929, ENSG00000289066, CRAT37, LOC124903615, AC091544.2, AC091544.5, ENSG00000253954, ENSG00000258741, FTLP20, ENSG00000258611, AC108457.1, AC112693.1, ENSG00000258754, ENSG00000258785,
ENSG00000258895, LETR1, NR2F2-AS1, ENSG00000259275, ENSG00000250825, FAM149B1P1, SPATA8, SPATA8-AS1, AC022523.1, AC015722.2, PGPEP1L, ENSG00000261054, LINC02244, ENSG00000259341, ENSG00000279846, RN7SL484P, ENSG00000259655, AC084855.1, LOC105371022, ENSG00000259356, ENSG00000259430, CERS3, AC027020.2, ENSG00000259205, LOC102723335,
ASB7, ENSG00000279588, AC015712.7, AC090907.1, AC090907.3, AC019254.2, LOC124903567, ENSG00000259464, UBE2Q2P13, DNM1P47, ENSG00000291225, RN7SL209P, ENSG00000259236, OR4F13P, WBP1LP5, AC140725.1, MIR1302-10, DDX11L10, ENSG00000278995, Z69720.1, HBZ, HBAP1, HBA1, ENSG00000290010, ENSG00000206168,
ENSG00000286901, ARHGDIG, ENSG00000230428, MSLN, MIR662, ENSG00000279136, AL023882.1, LOC124903619, AC009041.4, C1QTNF8, AL031598.1, TPSAB1, TPSD1, AC120498.2, PRSS29P, TPSP1, AL031714.1, CCDC154, AL031600.3, PTX4, ENSG00000280231, ENSG00000280327, Z97652.1, ENSG00000261732, AL031710.2,
MAPK8IP3-AS1, AL031717.1, LINC00254, ENSG00000289722, HS3ST6, RNF151, AC005606.1, RN7SL219P, MIR1225, PKD1-AS1, AC009065.5, AC009065.6, AC009065.3, MIR4516, ECI1-AS1, MIR3677, MIR940, MIR4717, RPS16P7, MIR6767, ENSG00000279520, ENSG00000279568, ENSG00000280402, ENSG00000279162, PRSS41,
ZG16B, ENSG00000262959, FLYWCH1-AS1, GREP1, AC004233.2, LOC100128770, BICDL2, RNU1-125P, ZSCAN10, ENSG00000228146, MEFV, OR2C1, ZNF597, MIR6126, C16orf90, ENSG00000278942, AC004494.1, NLRC3, AC006111.1, DNASE1, AC006111.2, AC006111.3, AC005736.2, ENSG00000262471, SRL,
ENSG00000280063, AC012676.4, AC023830.3, RN7SL850P, ENSG00000261442, MIR6769A, ENSG00000266994, SEPTIN12, PPL, NAGPA-AS1, C16orf89, ENSG00000267182, AC007223.1, ENSG00000278975, ENSG00000287340, AC138420.1, RNU7-63P, ENSG00000260350, ENSG00000261647, AC027277.2, CIITA, ENSG00000280153, AC007014.2, LOC124900380, PRM2,
PRM1, MIR548H2, ENSG00000262703, ENSG00000262420, TNFRSF17, AC109597.2, SHISA9, LINC02130, ENSG00000290391, NPIPA1, KIAA2013P1, ENSG00000291272, MIR6511B2, PKD1P6-NPIPP1, ENSG00000291273, NPIPA5, AC026401.1, AF001548.2, AF001548.1, MYH11, SPRING1P3, ENSG00000279410, AC009152.6, XYLT1, LOC124903658,
CLEC19A, UMOD, ENSG00000263237, ENSG00000274730, ACSM1, ACSM3, DCUN1D3, LOC107984888, LDAF1, DNAH3, ENSG00000257403, ENSG00000158482, MIR3680-1, AC005632.5, LOC646828, SDR42E2, AC009019.2, SMG1P1, RRN3P3, ENSG00000291060, SCNN1G, AC099482.2, AC099482.1, SCNN1B, CCNYL7,
AC008870.3, AC012317.1, ERN2, CHP2, ENSG00000279756, PRKCB, LINC02194, AC133552.5, MIR548W, C16orf82, LOC100128079, RNU6-1241P, TPRKBP2, RNY1P10, ENSG00000250982, APOBR, IL27, SULT1A2, SULT1A1, ENSG00000285020, ENSG00000288656, ENSG00000289755, ENSG00000289756, PAWRP2, MIR4721,
RABEP2, CD19, AC109460.1, LAT, ENSG00000260908, LOC101928215, ENSG00000289080, ENSG00000279106, AC009093.4, SNX29P2, NPIPB11, SPN, AC009133.3, FIMP1, AC012645.4, ENSG00000273724, AC106782.5, SEPTIN1, RNU7-61P, ENSG00000261332, ZNF688, AC002310.2, ENSG00000261588, ENSG00000261680, ENSG00000282034,
ENSG00000260082, AC106886.3, CTF2P, ENSG00000279196, AC135050.4, AC009088.3, PRSS8, PRSS36, PYCARD, PYCARD-AS1, ITGAM, ENSG00000289930, ITGAX, ITGAD, AC026471.4, TGFB1I1, ENSG00000280132, SLC5A2, AC026471.3, ENSG00000261614, AC074050.4, AC074050.3, VN1R67P, ENSG00000261457, LOC100419016,
ENSG00000270924, ENSG00000283065, ENSG00000262561, ENSG00000259987, DUX4L47, LINC00273, RNA5-8SP2, NAMPTP3, ENSG00000261461, ENSG00000261608, AC023824.1, LOC112268173, RARRES2P5, ENSG00000260984, AGGF1P8, RARRES2P9, ENSG00000260812, ENSG00000261299, ENSG00000287163, ENSG00000260341, AC018558.2, AC018558.7, AGGF1P7, C2orf69P1, C1QL1P1,
RNA5SP407, RNA5SP406, RNA5SP408, RNA5SP409, RNA5SP410, RNA5SP413, LINC02167, RNA5SP411, RNA5SP412, RNA5SP414, RNA5SP415, RNA5SP419, RNA5SP422, RNA5SP421, RNA5SP420, RNA5SP423, ENSG00000261084, LOC100421259, ENSG00000260909, ENSG00000260889, ENSG00000259983, RNA5SP425, LINC02133, AC096996.2, ENSG00000240793,
AC026470.3, ENSG00000260688, AC023813.1, MTND4LP25, ENSG00000287469, ENSG00000280189, ENSG00000262950, AC007861.2, LINC02179, MRPS21P7, ENSG00000280131, MRPS21P8, ENSG00000279842, AC007603.1, NCOA5LP, CNEP1R1, LOC100130602, ACTG1P16, MIR6771, AC007608.2, ENSG00000278909, ENSG00000205414, SNX20, AC007728.3, AC025810.1,
LOC102723323, LOC107984901, ENSG00000279427, LINC03064, AC026462.4, ENSG00000234337, ENSG00000261056, MPHOSPH10P1, ENSG00000261804, ENSG00000279741, AC007342.1, AC018553.1, LINC02140, LOC105371272, ENSG00000259725, ENSG00000228695, CES1P1, CES5A, AC007495.1, ENSG00000261439, ENSG00000279764, AC009102.2, MT4, ENSG00000260549, ENSG00000291105,
MT1M, MT1A, ENSG00000205360, ENSG00000259923, MT1B, MT1G, MT1H, MT1IP, SLC12A3, MIR6863, AC012181.1, AC012181.2, AC023825.2, ENSG00000279019, RPL23AP91, CCL22, CCL17, ADGRG5, ENSG00000260828, AC018552.2, MTCH2P3, MIR6772, CNGB1, SPMIP8, CSNK2A2,
AC009107.1, ENSG00000260186, ENSG00000260865, ENSG00000279889, RPL12P36, LOC101927605, ENSG00000278499, AC040174.1, ENSG00000259864, ENSG00000260668, AC012322.1, CDH5, BEAN1-AS1, AC010542.2, CMTM1, AC010542.5, ENSG00000289353, TERB1, AC044802.2, RRAD, CES3, RN7SL543P, EXOC3L1, ELMO3, AGRP,
AC027682.5, AC027682.3, ENSG00000280214, ENSG00000289164, TSNAXIP1, RANBP10, ENSG00000262141, ENSG00000263126, NRN1L, CTRL, ENSG00000289991, ENSG00000262962, DPEP2NB, MIR6773, ESRP2, ENSG00000260441, AC020978.1, ENSG00000279693, SMPD3, LOC124903808, CDH3, CDH3-AS1, ENSG00000261395, CDH1, RNA5SP429,
ENSG00000272617, CYB5B, MIR140, PDXDC2P-NPIPB14P, PDXDC2P, ENSG00000290709, AC012184.1, ENSG00000279569, VAC14-AS1, ENSG00000279122, ENSG00000262008, ENSG00000283057, ENSG00000279592, ENSG00000260664, KRT18P18, HCCAT5, ENSG00000261227, ENSG00000239763, PCHILR, AC009120.2, CLEC18B, LOC107984827, LDHD, RPS4Y1P1, CTRB2,
CHST6, AC009163.6, CHST5, GABARAPL2, RNA5SP430, ENSG00000261313, LINC02125, SYCE1L, AC009139.2, ENSG00000278862, VAT1L, AC079414.1, AC106743.1, ENSG00000279887, ENSG00000279129, AC092376.2, MAF, ENSG00000279378, LINC01229, MAFTRR, LINC01227, AC092332.1, CDYL2, PKD1L2, AC009148.1,
ENSG00000279021, MIR7854, ENSG00000279681, ENSG00000279294, ENSG00000279841, SDR42E1, LOC101928392, LOC101928446, ENSG00000260932, RNA5SP432, AC040169.4, AC040169.3, ENSG00000260410, KCNG4, AC010551.3, RNA5SP433, AC010551.2, AC010551.1, ATP2C2, MEAK7, ENSG00000261471, AC026469.1, LINC00311, AC133540.1, AC092127.1

Transcription factor: MYCN (MYCN proto-oncogene, bHLH transcription factor)
